Organism: Mus musculus
Source: MSigDB 2026.2.Mm, GO biological process

Members (13):
Slc30a3, Slc48a1, Slc17a9, Ap3d1, Mfsd1, Slc30a2, Slc45a1, Tmem44, Slc46a3, Slc30a4, Ctns, Slc66a1, Slc15a4

Gene set: GOBP_VACUOLAR_TRANSMEMBRANE_TRANSPORT
vacuolar transmembrane transport
Exact source: GO:0034486
